XPNPEP2 (Homo sapiens): relations recorded in MSigDB transcription factor motif sets

XPNPEP2 has its expression controlled by HNF4A.